# RNA methyltransferase activity (GO:0008173)

Organism: Caenorhabditis elegans
Source: WormEnrichr library GO Molecular Function AutoRIF
Set type: genes linked to the term through PubMed papers that mention both

Genes (33):
elt-2, ash-2, epg-2, ergo-1, morc-1, cel-1, nlg-1, set-4, henn-1, nrx-1, pmt-1, gfl-1, hpl-1, daf-2, lgg-1, pcm-1, hpl-2, daf-16, mes-4, age-1, set-2, set-1, eng-1, die-1, wdr-5.1,
rict-1, ajm-1, dpy-21, sepa-1, lys-4, metl-5, rbbp-5, comt-4
